Organism: Homo sapiens
Source: Harmonizome dataset GAD Gene-Disease Associations
Set type: disease
Association: gene-disease associations curated from genetic association studies
Measurement: genetic association by data aggregation from genome-wide association and other genetic association studies

Genes (100):
SOD2, ABL1, ERCC2, FLT3, ABO, KIR3DS1, CAT, MDM2, CEBPE, XRCC2, KIR3DL2, TPMT, IFNG, KIR2DS2, KIR2DL2, HLA-A, APEX1, UGT1A1, MSH2, MAPT, MLH1, HSPA1L, KIR3DL3, IKZF1, XRCC3,
XRCC4, JAK2, FBXW7, CCND1, NOTCH1, IL4, KIR2DL3, KIR2DL5B, CYP3A5, KIR2DS1, KIT, H1-6, GSTP1, HLA-C, KIR2DL5A, TET2, TP53, SLC22A1, H1-2, NPM1, KIR2DS4, BAX, KIR3DP1, CYP2E1, CBFB,
ATM, MYH11, PML, IRF4, HFE, KIR2DS3, KMT2A, KIR2DP1, DHFR, CPEB1, HLA-DRB1, VDR, RAD51, ABCB1, ACE, IGH, KIR3DL1, FOXP3, MPO, IL10, P2RX7, GSTT1, NBN, CYP3A4, MTHFD1,
CD5, DEFB1, HSPA1A, MTHFR, CYP2D6, ZBTB16, BCR, TYMS, CYP1A1, HLA-DQB1, KIR2DS5, KIR2DL1, MGMT, KIR2DL4, GSTM1, MSH3, RUNX1, ARID5B, TGFB1, DCK, XRCC1, FARP2, HLA-B, HSPA1B, NQO1

Set: leukemia
A cancer that affects the blood or bone marrow characterized by an abnormal proliferation of blood cells.. A progressive, malignant disease of the blood-forming organs, characterized by distorted proliferation and development of leukocytes and their precursors in the blood and bone marrow. Leukemias were originally termed acute or chronic based on life expectancy but now are classified according to cellular maturity. Acute leukemias consist of predominately immature cells; chronic leukemias are composed of more mature cells. (From The Merck Manual, 2006)|A malignant (clonal) hematologic disorder, involving hematopoietic stem cells and characterized by the presence of primitive or atypical myeloid or lymphoid cells in the bone marrow and the blood. Leukemias are classified as acute or chronic based on the degree of cellular differentiation and the predominant cell type present. Leukemia is usually associated with anemia, fever, hemorrhagic episodes, and splenomegaly. Common leukemias include acute myeloid leukemia, chronic myelogenous leukemia, acute lymphoblastic or precursor lymphoblastic leukemia, and chronic lymphocytic leukemia. Treatment is vital to patient survival; untreated, the natural course of acute leukemias is normally measured in weeks or months, while that of chronic leukemias is more often measured in months or years. (Experimental Factor Ontology, EFO_0000565)
